# ADP-D-ribose binding

Organism: Sus scrofa
Source: Gene Ontology annotations
Aspect: molecular function
Evidence codes: IEA electronic annotation

Binding to ADP-D-ribose, an ADP-aldose having ribose as the aldose fragment.

Genes annotated directly (1):
- PARP9 (poly(ADP-ribose) polymerase family member 9): enables, IEA

Further genes annotated to more specific terms (1):
- TRPM2 (transient receptor potential cation channel subfamily M member 2)

Identifier: GO:0072570
Parent terms: is a anion binding; is a carbohydrate derivative binding; is a nucleoside phosphate binding; is a heterocyclic compound binding
Child terms with annotated genes: mono-ADP-D-ribose binding (1)
